Organism: Saccharomyces cerevisiae S288C
Source: Saccharomyces Genome Database phenotype annotations (part 10 of 11)

Genes whose perturbation gives this phenotype, continued:
- SEC17: overexpression, systematic mutation set PMID:16455487
- SDH6: null, systematic mutation set, sulfur limitation, gene critical for growth in sulfur-limited medium PMID:40205732
- TGL4: overexpression, systematic mutation set PMID:16455487
- RTC1: overexpression, systematic mutation set PMID:16455487
- RSM22: null, systematic mutation set, sulfur limitation, gene critical for growth in sulfur-limited medium PMID:40205732
- CAL4: null, systematic mutation set, sulfur limitation, gene critical for growth in sulfur-limited medium PMID:40205732
- RAV1: null, systematic mutation set, lignocellulosic wheat straw hydrolysate (WSH) PMID:25287021; null, systematic mutation set, sulfur limitation, gene critical for growth in sulfur-limited medium PMID:40205732
- STE23 (metalloendopeptidase): overexpression, systematic mutation set PMID:16455487; null, systematic mutation set, sulfur limitation, gene critical for growth in sulfur-limited medium PMID:40205732
- YHL012W: null, systematic mutation set, sulfur limitation, gene critical for growth in sulfur-limited medium PMID:40205732
- DSD1 (D-serine ammonia-lyase DSD1): null, systematic mutation set, nitrogen limitation, gene critical for growth in nitrogen-limited medium PMID:40205732
- YGL041C: null, systematic mutation set, nitrogen limitation, gene critical for growth in nitrogen-limited medium PMID:40205732
- CTS1: overexpression, systematic mutation set PMID:16455487
- TRM9: null, systematic mutation set, nitrogen limitation, gene critical for growth in nitrogen-limited medium PMID:40205732; null, systematic mutation set, sulfur limitation, gene critical for growth in sulfur-limited medium PMID:40205732
- FEX2: overexpression, systematic mutation set PMID:16455487
- HUL4 (putative E3 ubiquitin-protein ligase HUL4): null, systematic mutation set, sulfur limitation, gene critical for growth in sulfur-limited medium PMID:40205732
- PET18: null, systematic mutation set, sulfur limitation, gene critical for growth in sulfur-limited medium PMID:40205732
- YKR005C: null, systematic mutation set, nitrogen limitation, gene critical for growth in nitrogen-limited medium PMID:40205732; null, systematic mutation set, sulfur limitation, gene critical for growth in sulfur-limited medium PMID:40205732
- MYO2: reduction of function, classical genetics PMID:16437158; reduction of function, classical genetics, growth defect most likely due to defect in movement of secretory vesicles PMID:16437158
- DBP9: repressible, classical genetics PMID:11565753
- YLL044W: overexpression, systematic mutation set PMID:16455487
- RTP1: null, classical genetics, extremely impaired growth PMID:23438601; null, systematic mutation set, nitrogen limitation, gene critical for growth in nitrogen-limited medium PMID:40205732; null, systematic mutation set, sulfur limitation, gene critical for growth in sulfur-limited medium PMID:40205732
- PEX12: overexpression, systematic mutation set PMID:16455487
- THI12: null, systematic mutation set, lignocellulosic wheat straw hydrolysate (WSH) PMID:25287021
- WHI3: overexpression, classical genetics, YEP raffinose galactose PMID:11290704; overexpression, classical genetics, slow growth PMID:23471970; null, systematic mutation set, nitrogen limitation, gene critical for growth in nitrogen-limited medium PMID:40205732; 1 more
- DOT1: overexpression, systematic mutation set PMID:16455487
- RPA49: null, classical genetics, doubling time 2-3 times that of wild type PMID:1409638; null, systematic mutation set, nitrogen limitation, gene critical for growth in nitrogen-limited medium PMID:40205732
- MNN14: null, systematic mutation set, nitrogen limitation, gene critical for growth in nitrogen-limited medium PMID:40205732; null, systematic mutation set, sulfur limitation, gene critical for growth in sulfur-limited medium PMID:40205732
- PMD1: overexpression, systematic mutation set PMID:16455487
- HAP4: overexpression, systematic mutation set PMID:16455487; null, systematic mutation set, sulfur limitation, gene critical for growth in sulfur-limited medium PMID:40205732
- FRE6: null, systematic mutation set, nitrogen limitation, gene critical for growth in nitrogen-limited medium PMID:40205732
- ECM8: null, systematic mutation set, sulfur limitation, gene critical for growth in sulfur-limited medium PMID:40205732
- POL5: overexpression, systematic mutation set PMID:16455487
- DIG1: null, systematic mutation set, nitrogen limitation, gene critical for growth in nitrogen-limited medium PMID:40205732
- YPL205C: null, systematic mutation set, lignocellulosic wheat straw hydrolysate (WSH) PMID:25287021; null, systematic mutation set, nitrogen limitation, gene critical for growth in nitrogen-limited medium PMID:40205732
- NUP133: null, systematic mutation set, sulfur limitation, gene critical for growth in sulfur-limited medium PMID:40205732
- OLE1: reduction of function, classical genetics, YEPD media supplemented with unsaturated fatty acids PMID:4127627
- SLF1 (Slf1p): overexpression, systematic mutation set PMID:16455487
- AMA1: null, systematic mutation set, nitrogen limitation, gene critical for growth in nitrogen-limited medium PMID:40205732; null, systematic mutation set, sulfur limitation, gene critical for growth in sulfur-limited medium PMID:40205732
- YML009C-A: null, systematic mutation set, nitrogen limitation, gene critical for growth in nitrogen-limited medium PMID:40205732; null, systematic mutation set, sulfur limitation, gene critical for growth in sulfur-limited medium PMID:40205732
- RRP5: overexpression, systematic mutation set PMID:16455487
- PHO23: overexpression, systematic mutation set PMID:16455487
- CRD1: null, systematic mutation set, nitrogen limitation, gene critical for growth in nitrogen-limited medium PMID:40205732; null, systematic mutation set, sulfur limitation, gene critical for growth in sulfur-limited medium PMID:40205732
- TPA1: overexpression, systematic mutation set PMID:16455487
- YPR014C: null, systematic mutation set, sulfur limitation, gene critical for growth in sulfur-limited medium PMID:40205732
- YMR316C-B: overexpression, systematic mutation set PMID:16455487; null, systematic mutation set, sulfur limitation, gene critical for growth in sulfur-limited medium PMID:40205732
- TRA1: null, classical genetics, permissive temperature (30°C), slow growth PMID:29626083
- ARO7: null, systematic mutation set, lignocellulosic wheat straw hydrolysate (WSH) PMID:25287021; null, systematic mutation set, nitrogen limitation, gene critical for growth in nitrogen-limited medium PMID:40205732; null, systematic mutation set, sulfur limitation, gene critical for growth in sulfur-limited medium PMID:40205732; 1 more
- IMA1: null, systematic mutation set, nitrogen limitation, gene critical for growth in nitrogen-limited medium PMID:40205732
- PGD1: null, systematic mutation set, sulfur limitation, gene critical for growth in sulfur-limited medium PMID:40205732
- MAL12: null, systematic mutation set, nitrogen limitation, gene critical for growth in nitrogen-limited medium PMID:40205732
- FAL1: dominant negative, classical genetics PMID:16449634
- TOA1: reduction of function, classical genetics, permissive temperature (25°C) PMID:7862117
- YCT1: overexpression, systematic mutation set PMID:16455487; null, systematic mutation set, nitrogen limitation, gene critical for growth in nitrogen-limited medium PMID:40205732
- TIM22: reduction of function, classical genetics, dextrose | permissive temperature (30°C) PMID:32591483
- TOS8: overexpression, systematic mutation set PMID:16455487
- RSA1: overexpression, systematic mutation set PMID:16455487; null, classical genetics PMID:25170085
- CTM1: null, systematic mutation set, nitrogen limitation, gene critical for growth in nitrogen-limited medium PMID:40205732
- ULP1: reduction of function, classical genetics, very slow growth PMID:10094048; null, systematic mutation set, anaerobic conditions (YPD plus ergosterol and Tween-80 in th, heterozygous null mutants were sporulated, dissected, and incubated anaerobically to test growth of  PMID:16630279
- PUS4: overexpression, systematic mutation set PMID:16455487; null, systematic mutation set, nitrogen limitation, gene critical for growth in nitrogen-limited medium PMID:40205732
- RRN9: overexpression, systematic mutation set PMID:16455487
- VPS16: null, systematic mutation set, lignocellulosic wheat straw hydrolysate (WSH) PMID:25287021
- DGR2: null, systematic mutation set, nitrogen limitation, gene critical for growth in nitrogen-limited medium PMID:40205732; null, systematic mutation set, sulfur limitation, gene critical for growth in sulfur-limited medium PMID:40205732
- YNL040C-A: null, classical genetics, YPDA PMID:37164009
- RDR1: null, systematic mutation set, sulfur limitation, gene critical for growth in sulfur-limited medium PMID:40205732
- VPS1: null, systematic mutation set, lignocellulosic wheat straw hydrolysate (WSH) PMID:25287021; null, systematic mutation set, nitrogen limitation, gene critical for growth in nitrogen-limited medium PMID:40205732; null, systematic mutation set, sulfur limitation, gene critical for growth in sulfur-limited medium PMID:40205732
- TIF4631: reduction of function, classical genetics PMID:21139564; conditional, classical genetics PMID:23184954
- UBX7: overexpression, systematic mutation set PMID:16455487; overexpression, systematic mutation set, class 1 gene, negatively impacts growth for strains containing two chromosomes, 2B (2-chromosome Boe PMID:39043187
- YGR054W: overexpression, classical genetics, severe growth impairment PMID:38011112; null, systematic mutation set, nitrogen limitation, gene critical for growth in nitrogen-limited medium PMID:40205732
- NCA3: overexpression, systematic mutation set PMID:16455487
- ICL2: null, systematic mutation set, sulfur limitation, gene critical for growth in sulfur-limited medium PMID:40205732
- VTH1: null, systematic mutation set, nitrogen limitation, gene critical for growth in nitrogen-limited medium PMID:40205732; null, systematic mutation set, sulfur limitation, gene critical for growth in sulfur-limited medium PMID:40205732
- SLA2: null, systematic mutation set, sulfur limitation, gene critical for growth in sulfur-limited medium PMID:40205732
- SPG5: null, systematic mutation set, nitrogen limitation, gene critical for growth in nitrogen-limited medium PMID:40205732; null, systematic mutation set, sulfur limitation, gene critical for growth in sulfur-limited medium PMID:40205732
- CYS4: overexpression, classical genetics PMID:30649339
- PDX3: null, systematic mutation set, sulfur limitation, gene critical for growth in sulfur-limited medium PMID:40205732
- PPT2: null, systematic mutation set, lignocellulosic wheat straw hydrolysate (WSH) PMID:25287021
- IRR1: reduction of function, classical genetics, elevated temperature (30°C), reduction in growth on plates in mutants that also contain the conditional irr1-(scc3-6) allele, inc PMID:33404730; reduction of function, classical genetics, elevated temperature (35°C), 100-fold decrease in growth on plates in mutants that also contain the conditional irr1-(scc3-6) all PMID:33404730
- YDL211C: overexpression, systematic mutation set PMID:16455487; null, systematic mutation set, sulfur limitation, gene critical for growth in sulfur-limited medium PMID:40205732
- GWT1: null, classical genetics, form very small colonies PMID:12753194
- AVT1: overexpression, classical genetics, slight decrease in growth PMID:33690632; null, systematic mutation set, sulfur limitation, gene critical for growth in sulfur-limited medium PMID:40205732
- ALD3: null, systematic mutation set, sulfur limitation, gene critical for growth in sulfur-limited medium PMID:40205732
- ATG32: overexpression, systematic mutation set PMID:16455487; null, systematic mutation set, sulfur limitation, gene critical for growth in sulfur-limited medium PMID:40205732
- YDL011C: null, systematic mutation set, nitrogen limitation, gene critical for growth in nitrogen-limited medium PMID:40205732
- CBC2 (nuclear cap-binding protein subunit CBC2): null, systematic mutation set, nitrogen limitation, gene critical for growth in nitrogen-limited medium PMID:40205732
- CHA1: null, systematic mutation set, nitrogen limitation, gene critical for growth in nitrogen-limited medium PMID:40205732; null, systematic mutation set, sulfur limitation, gene critical for growth in sulfur-limited medium PMID:40205732
- SFM1: null, systematic mutation set, nitrogen limitation, gene critical for growth in nitrogen-limited medium PMID:40205732
- PRM7: null, systematic mutation set, nitrogen limitation, gene critical for growth in nitrogen-limited medium PMID:40205732
- ZWF1: null, systematic mutation set, lignocellulosic wheat straw hydrolysate (WSH) PMID:25287021; null, classical genetics, glucose-containing, decreased reproductive capacity with the density of the cell population reduced by 54% after 12 hour PMID:39273244
- ATG34: null, systematic mutation set, nitrogen limitation, gene critical for growth in nitrogen-limited medium PMID:40205732
- MTD1 (methylenetetrahydrofolate dehydrogenase (NAD(+))): null, systematic mutation set, nitrogen limitation, gene critical for growth in nitrogen-limited medium PMID:40205732; null, systematic mutation set, sulfur limitation, gene critical for growth in sulfur-limited medium PMID:40205732
- MET17: null, classical genetics, SC-Met-Cys+Glu PMID:36379252
- GLC8: null, systematic mutation set, nitrogen limitation, gene critical for growth in nitrogen-limited medium PMID:40205732; null, systematic mutation set, sulfur limitation, gene critical for growth in sulfur-limited medium PMID:40205732
- ACM1: null, systematic mutation set, nitrogen limitation, gene critical for growth in nitrogen-limited medium PMID:40205732; null, systematic mutation set, sulfur limitation, gene critical for growth in sulfur-limited medium PMID:40205732
- CYC2: null, systematic mutation set, nitrogen limitation, gene critical for growth in nitrogen-limited medium PMID:40205732
- RGA2: overexpression, systematic mutation set PMID:16455487
- DGR1: null, systematic mutation set, sulfur limitation, gene critical for growth in sulfur-limited medium PMID:40205732
- RPL11B: null, systematic mutation set, nitrogen limitation, gene critical for growth in nitrogen-limited medium PMID:40205732
- RAD6: null, classical genetics, colonies markedly smaller PMID:1748683; null, classical genetics PMID:22902402
- PEX5: overexpression, systematic mutation set PMID:16455487
- YHR049C-A: null, systematic mutation set, nitrogen limitation, gene critical for growth in nitrogen-limited medium PMID:40205732
- SRP54: reduction of function, classical genetics PMID:33053321
- PET127: null, systematic mutation set, sulfur limitation, gene critical for growth in sulfur-limited medium PMID:40205732
- RAD59 (Rad59p): null, systematic mutation set, nitrogen limitation, gene critical for growth in nitrogen-limited medium PMID:40205732
- GAP1: overexpression, systematic mutation set PMID:16455487
- MTC1: overexpression, classical genetics, poor growth PMID:35765185
- MPD1 (protein disulfide isomerase MPD1): null, systematic mutation set, nitrogen limitation, gene critical for growth in nitrogen-limited medium PMID:40205732
- DML1: overexpression, systematic mutation set PMID:16455487
- NAM7: overexpression, systematic mutation set PMID:16455487; reduction of function, classical genetics, mutant protein is overexpressed, reduction in polysomes; increase in P-bodies PMID:16777600
- VPS51: null, classical genetics, elevated (37°C) PMID:31883188; null, systematic mutation set, nitrogen limitation, gene critical for growth in nitrogen-limited medium PMID:40205732; null, systematic mutation set, sulfur limitation, gene critical for growth in sulfur-limited medium PMID:40205732
- PHM7: overexpression, systematic mutation set PMID:16455487
- SOD2: null, systematic mutation set, lignocellulosic wheat straw hydrolysate (WSH) PMID:25287021; null, systematic mutation set, sulfur limitation, gene critical for growth in sulfur-limited medium PMID:40205732
- COG5: null, systematic mutation set, lignocellulosic wheat straw hydrolysate (WSH) PMID:25287021; null, systematic mutation set, sulfur limitation, gene critical for growth in sulfur-limited medium PMID:40205732
- SHE4: null, systematic mutation set, sulfur limitation, gene critical for growth in sulfur-limited medium PMID:40205732
- YCR102C: null, systematic mutation set, sulfur limitation, gene critical for growth in sulfur-limited medium PMID:40205732
- DNM1: null, systematic mutation set, nitrogen limitation, gene critical for growth in nitrogen-limited medium PMID:40205732
- YTM1: overexpression, systematic mutation set PMID:16455487
- PRY1: null, systematic mutation set, nitrogen limitation, gene critical for growth in nitrogen-limited medium PMID:40205732
- HLJ1: null, systematic mutation set, sulfur limitation, gene critical for growth in sulfur-limited medium PMID:40205732
- RCI50: overexpression, systematic mutation set PMID:16455487
- TFB6: null, systematic mutation set, sulfur limitation, gene critical for growth in sulfur-limited medium PMID:40205732
- POR1: null, systematic mutation set, nitrogen limitation, gene critical for growth in nitrogen-limited medium PMID:40205732
- CWC21 (U2-type spliceosomal complex subunit CWC21): null, systematic mutation set, nitrogen limitation, gene critical for growth in nitrogen-limited medium PMID:40205732
- RPT5: reduction of function, classical genetics PMID:9724628
- VPS20: null, systematic mutation set, lignocellulosic wheat straw hydrolysate (WSH) PMID:25287021
- RPS19B: null, classical genetics PMID:16159874; null, systematic mutation set, nitrogen limitation, gene critical for growth in nitrogen-limited medium PMID:40205732; null, systematic mutation set, sulfur limitation, gene critical for growth in sulfur-limited medium PMID:40205732
- ERG2: null, systematic mutation set, lignocellulosic wheat straw hydrolysate (WSH) PMID:25287021
- CMP2: null, systematic mutation set, nitrogen limitation, gene critical for growth in nitrogen-limited medium PMID:40205732; null, systematic mutation set, sulfur limitation, gene critical for growth in sulfur-limited medium PMID:40205732
- COI1: null, classical genetics, reduced temperature (15°C), slightly retarded growth at reduced temperature PMID:28794267
- CCW14: null, systematic mutation set, lignocellulosic wheat straw hydrolysate (WSH) PMID:25287021
- REI1: null, systematic mutation set, lignocellulosic wheat straw hydrolysate (WSH) PMID:25287021
- PAU8: null, systematic mutation set, nitrogen limitation, gene critical for growth in nitrogen-limited medium PMID:40205732
- YRA2: null, systematic mutation set, nitrogen limitation, gene critical for growth in nitrogen-limited medium PMID:40205732
- DPL1: overexpression, systematic mutation set PMID:16455487
- TDA5 (Tda5p): null, systematic mutation set, lignocellulosic wheat straw hydrolysate (WSH) PMID:25287021; null, systematic mutation set, nitrogen limitation, gene critical for growth in nitrogen-limited medium PMID:40205732; null, systematic mutation set, sulfur limitation, gene critical for growth in sulfur-limited medium PMID:40205732
- SSD1: overexpression, systematic mutation set PMID:16455487; overexpression, systematic mutation set, class 1 gene, negatively impacts growth for strains containing two chromosomes, 2B (2-chromosome Boe PMID:39043187
- SPT7: null, classical genetics PMID:33831401
- HAP5: null, systematic mutation set, sulfur limitation, gene critical for growth in sulfur-limited medium PMID:40205732
- RPL16B: null, systematic mutation set, nitrogen limitation, gene critical for growth in nitrogen-limited medium PMID:40205732
- MXR2: null, systematic mutation set, lignocellulosic wheat straw hydrolysate (WSH) PMID:25287021
- STB5: null, classical genetics, minimal medium PMID:11353088; null, systematic mutation set, lignocellulosic wheat straw hydrolysate (WSH) PMID:25287021
- CAF130: overexpression, systematic mutation set, class 3 gene, negatively impacts growth for strains with 16 chromosomes but not those containing two PMID:39043187
- PET9: overexpression, systematic mutation set PMID:16455487; null, systematic mutation set, anaerobic conditions (YPD plus ergosterol and Tween-80 in th, heterozygous null mutants were sporulated, dissected, and incubated anaerobically to test growth of  PMID:16630279; dominant negative, classical genetics, glucose carbon source (YPD) | reduced temperature (25°C), mitochondria exhibit reduced membrane potential PMID:19160490; 1 more
- TIF5: overexpression, systematic mutation set PMID:16455487
- FKH2: overexpression, classical genetics PMID:22438832
- APP1: overexpression, systematic mutation set PMID:16455487
- YBL028C: overexpression, systematic mutation set PMID:16455487
- CYB2: null, systematic mutation set, nitrogen limitation, gene critical for growth in nitrogen-limited medium PMID:40205732
- YML084W: overexpression, systematic mutation set PMID:16455487
- ANT1: overexpression, systematic mutation set PMID:16455487; null, systematic mutation set, nitrogen limitation, gene critical for growth in nitrogen-limited medium PMID:40205732; null, systematic mutation set, sulfur limitation, gene critical for growth in sulfur-limited medium PMID:40205732
- MDM38: overexpression, systematic mutation set PMID:16455487
- CDC53 (cullin CDC53): overexpression, systematic mutation set PMID:16455487
- MAC1 (Mac1p): null, systematic mutation set, nitrogen limitation, gene critical for growth in nitrogen-limited medium PMID:40205732; null, systematic mutation set, sulfur limitation, gene critical for growth in sulfur-limited medium PMID:40205732
- MIL1: overexpression, systematic mutation set PMID:16455487
- OPT1 (oligopeptide transporter OPT1): null, systematic mutation set, nitrogen limitation, gene critical for growth in nitrogen-limited medium PMID:40205732
- RSN1: overexpression, systematic mutation set PMID:16455487
- FES1: reduction of function, classical genetics PMID:31242183
- YMC1: overexpression, systematic mutation set PMID:16455487
- POL1: reduction of function, classical genetics PMID:22593576
- GAL11: overexpression, systematic mutation set PMID:16455487; null, systematic mutation set, lignocellulosic wheat straw hydrolysate (WSH) PMID:25287021
- RCR1: null, systematic mutation set, nitrogen limitation, gene critical for growth in nitrogen-limited medium PMID:40205732
- RPB2: conditional, classical genetics, elevated temperature (36°C) PMID:2406558; conditional, classical genetics, reduced temperature (12°C) PMID:2406558; overexpression, systematic mutation set PMID:16455487; 2 more
- BEM2: null, homozygous diploid, systematic mutation set, low iron level in media PMID:14594803; null, classical genetics PMID:17914457; overexpression, classical genetics, mild growth defect PMID:17914457; 1 more
- GAT4: overexpression, systematic mutation set PMID:16455487
- SHU1: null, systematic mutation set, nitrogen limitation, gene critical for growth in nitrogen-limited medium PMID:40205732
- HSP12: null, systematic mutation set, lignocellulosic wheat straw hydrolysate (WSH) PMID:25287021
- AVL9: overexpression, systematic mutation set PMID:16455487; null, systematic mutation set, sulfur limitation, gene critical for growth in sulfur-limited medium PMID:40205732
- CDS1: overexpression, systematic mutation set PMID:16455487
- SDH8: null, systematic mutation set, nitrogen limitation, gene critical for growth in nitrogen-limited medium PMID:40205732
- CDC13: overexpression, systematic mutation set PMID:16455487; repressible, classical genetics, 5‐Adamantyl‐IAA dependent growth retardation PMID:38923089
- GPA1: null, systematic mutation set, anaerobic conditions (YPD plus ergosterol and Tween-80 in th, heterozygous null mutants were sporulated, dissected, and incubated anaerobically to test growth of  PMID:16630279; activation, classical genetics PMID:17132542
- ATF1: overexpression, systematic mutation set PMID:16455487; null, systematic mutation set, sulfur limitation, gene critical for growth in sulfur-limited medium PMID:40205732
- SUL2: null, systematic mutation set, nitrogen limitation, gene critical for growth in nitrogen-limited medium PMID:40205732
- RAD61: null, classical genetics, elevated temperature (37°C) PMID:10649455
- YKR012C: null, systematic mutation set, nitrogen limitation, gene critical for growth in nitrogen-limited medium PMID:40205732; null, systematic mutation set, sulfur limitation, gene critical for growth in sulfur-limited medium PMID:40205732
- YPL245W: overexpression, systematic mutation set PMID:16455487
- BIR1: reduction of function, classical genetics PMID:17652458
- NPC2: null, systematic mutation set, nitrogen limitation, gene critical for growth in nitrogen-limited medium PMID:40205732; null, systematic mutation set, sulfur limitation, gene critical for growth in sulfur-limited medium PMID:40205732
- LDB16: null, systematic mutation set, lignocellulosic wheat straw hydrolysate (WSH) PMID:25287021
- RPL23A: null, systematic mutation set, nitrogen limitation, gene critical for growth in nitrogen-limited medium PMID:40205732
- APL1: null, systematic mutation set, sulfur limitation, gene critical for growth in sulfur-limited medium PMID:40205732
- CSN9: null, systematic mutation set, nitrogen limitation, gene critical for growth in nitrogen-limited medium PMID:40205732; null, systematic mutation set, sulfur limitation, gene critical for growth in sulfur-limited medium PMID:40205732
- STP1: null, systematic mutation set, lignocellulosic wheat straw hydrolysate (WSH) PMID:25287021; null, systematic mutation set, nitrogen limitation, gene critical for growth in nitrogen-limited medium PMID:40205732
- YAL016C-B: null, systematic mutation set, nitrogen limitation, gene critical for growth in nitrogen-limited medium PMID:40205732
- YKR018C: null, systematic mutation set, nitrogen limitation, gene critical for growth in nitrogen-limited medium PMID:40205732; null, systematic mutation set, sulfur limitation, gene critical for growth in sulfur-limited medium PMID:40205732
- MLH1: null, systematic mutation set, sulfur limitation, gene critical for growth in sulfur-limited medium PMID:40205732
- YDR444W: null, systematic mutation set, nitrogen limitation, gene critical for growth in nitrogen-limited medium PMID:40205732; null, systematic mutation set, sulfur limitation, gene critical for growth in sulfur-limited medium PMID:40205732
- RML2: null, systematic mutation set, lignocellulosic wheat straw hydrolysate (WSH) PMID:25287021
- VHT1 (Vht1p): overexpression, systematic mutation set, class 3 gene, negatively impacts growth for strains with 16 chromosomes but not those containing two PMID:39043187
- RGD1: overexpression, systematic mutation set PMID:16455487
- SYC1: null, systematic mutation set, nitrogen limitation, gene critical for growth in nitrogen-limited medium PMID:40205732
- CNM67: null, classical genetics PMID:10649453; null, classical genetics, slow growth relative to wt PMID:9571234; overexpression, systematic mutation set PMID:16455487
- IMD4: null, systematic mutation set, nitrogen limitation, gene critical for growth in nitrogen-limited medium PMID:40205732; null, systematic mutation set, sulfur limitation, gene critical for growth in sulfur-limited medium PMID:40205732
- LIN1: overexpression, systematic mutation set PMID:16455487
- MCM3: overexpression, systematic mutation set PMID:16455487
- CDC36: null, classical genetics, slow growth PMID:16275785
- MMM1: overexpression, systematic mutation set PMID:16455487
- PMT7: null, systematic mutation set, nitrogen limitation, gene critical for growth in nitrogen-limited medium PMID:40205732
- PHO92 (mRNA-binding phosphate metabolism regulator): overexpression, systematic mutation set PMID:16455487
- SUR1: null, systematic mutation set, lignocellulosic wheat straw hydrolysate (WSH) PMID:25287021
- STL1: reduction of function, classical genetics PMID:39679667
- YKR033C: null, systematic mutation set, nitrogen limitation, gene critical for growth in nitrogen-limited medium PMID:40205732; null, systematic mutation set, sulfur limitation, gene critical for growth in sulfur-limited medium PMID:40205732
- NPP2: overexpression, systematic mutation set PMID:16455487
- SRL3 (DNA-binding protein SRL3): null, systematic mutation set, sulfur limitation, gene critical for growth in sulfur-limited medium PMID:40205732
- TPM1: null, classical genetics, decreased growth at all temperatures tested PMID:23135996; null, classical genetics, slow growth due to loss of actin cables; exacerbated at 37°C PMID:42341033
- MRD1: overexpression, systematic mutation set, class 3 gene, negatively impacts growth for strains with 16 chromosomes but not those containing two PMID:39043187
- TYW1: overexpression, classical genetics, slight growth deficit observed on plates PMID:21917924; null, systematic mutation set, nitrogen limitation, gene critical for growth in nitrogen-limited medium PMID:40205732
- PET20: null, systematic mutation set, lignocellulosic wheat straw hydrolysate (WSH) PMID:25287021
- VPS9: null, classical genetics, elevated temperature (38°C), growth severely impaired PMID:8628304; null, classical genetics, elevated temperature (37°C) PMID:23612966; null, systematic mutation set, nitrogen limitation, gene critical for growth in nitrogen-limited medium PMID:40205732
- PEP5: null, systematic mutation set, lignocellulosic wheat straw hydrolysate (WSH) PMID:25287021
- AIM32 (Aim32p): overexpression, classical genetics, YPGal, growth impairment upon overexpression, with increased inviability relative to the control PMID:35779633
- PTH2: overexpression, classical genetics PMID:17082762
- LSB5: null, systematic mutation set, nitrogen limitation, gene critical for growth in nitrogen-limited medium PMID:40205732; null, systematic mutation set, sulfur limitation, gene critical for growth in sulfur-limited medium PMID:40205732
- VPS501: null, systematic mutation set, sulfur limitation, gene critical for growth in sulfur-limited medium PMID:40205732

Phenotype: vegetative growth: decreased
Growth under standard culture conditions (liquid or solid media).
Child terms with annotated genes: vegetative growth: decreased (glucose) (1); vegetative growth: decreased (5-hydroxymethylfurfural | acetic acid | furfural) (214); vegetative growth: decreased (phenylalanine) (1); vegetative growth: decreased (D-glucose) (1); vegetative growth: decreased (paraquat) (1); vegetative growth: decreased (iron(2+) sulfate) (1); vegetative growth: decreased (tyrosine) (1); vegetative growth: decreased (sirolimus) (2); vegetative growth: decreased (sodium chloride) (2); vegetative growth: decreased (D-serine) (1); vegetative growth: decreased (lithium chloride) (1); vegetative growth: decreased (6-azauracil) (1); vegetative growth: decreased (cadmium(2+)) (1); vegetative growth: decreased (thiamine(1+)) (1); vegetative growth: decreased (zinc dichloride) (2); vegetative growth: decreased (oleate) (1)
